Phenotype: heart primordium
Organism: Danio rerio
Source: ZFIN single-gene phenotypes, by affected structure or process
Aspect: zebrafish anatomy
Bilateral groups of cells consisting of three rows: one row of endocardial precursors medially and two rows of myocardial precursors laterally. The two populations fuse at the midline between 21 and 26 somites to form the heart rudiment or cone.
Identifier: ZFA:0000028
Synonyms: cardiac field; heart primordia
Parent terms: is a anatomical entity; is a portion of tissue; part of cardiovascular system
Child terms with annotated genes: endocardial precursor (2); myocardial precursor (8)

Genes whose perturbation gives this phenotype (44):
- hand2: (myocardial precursor decreased amount) hand2<c99/c99> ZDB-PUB-000622-1; (unfused from heart primordium) hand2<c99/c99> ZDB-PUB-000622-1; (unfused from heart primordium) AB + MO2-hand2 ZDB-PUB-090720-3; 1 more
- dand5 (DAN domain BMP antagonist family member 5): (right side mislocalised) dand5<a204/a204> (AB/TL) ZDB-PUB-181118-19
- pacrg (PARK2 co-regulated): (mislocalised) AB + MO1-pacrg ZDB-PUB-180531-6
- tbx16 (T-box transcription factor 16): (left side unfused from heart primordium right side) tbx16<m423/m423> (AB) ZDB-PUB-970210-6
- lft2 (lefty2): (left side fused with heart primordium right side) WT + MO1-lft2 ZDB-PUB-111011-2
- pdgfra (platelet-derived growth factor receptor, alpha polypeptide): (separated from heart primordium) pdgfra<b1059/b1059> ZDB-PUB-170119-4; (separated from heart primordium) pdgfra<sk16/sk16> ZDB-PUB-170119-4; (separated from heart primordium) WT + MO3-pdgfra ZDB-PUB-170119-4; 1 more
- tbx20 (T-box transcription factor 20): (hypoplastic) tbx20<la1110/la1110> ZDB-PUB-161215-24
- ajuba (ajuba LIM protein): (decreased distribution) WT + MO1-ajuba ZDB-PUB-120718-2; (increased distribution) WT + MO1-ajuba ZDB-PUB-120718-2
- hmgcrb (3-hydroxy-3-methylglutaryl-CoA reductase b): (left side unfused from heart primordium right side) hmgcrb<s617/s617>; twu34Tg ZDB-PUB-070212-31
- mespab (mesoderm posterior ab): (absent) WT + MO1-mespab ZDB-PUB-160825-9
- tctn2 (tectonic family member 2): (mislocalised) AB + MO1-tctn2 ZDB-PUB-180531-6
- myo1g (myosin IG): (spatial pattern) myo1g<nce18b/nce18b> ZDB-PUB-240804-1; (decreased amount) myo1g<nce18b/nce18b> ZDB-PUB-240804-1
- nkd1 (NKD inhibitor of WNT signaling pathway 1): (bifurcated) WT + MO3-nkd1 ZDB-PUB-101004-30
- apln (apelin): (absent) AB + MO1-apln ZDB-PUB-190622-4; (right side mislocalised) AB + MO1-apln ZDB-PUB-190622-4
- gata5 (GATA binding protein 5): (left side unfused from heart primordium right side) WT + MO1-gata5 ZDB-PUB-071029-2; (decreased amount) gata5<wcm8/wcm8> ZDB-PUB-200626-2
- dnah10 (dynein axonemal heavy chain 10): (mislocalised) AB + MO1-dnah10 ZDB-PUB-180531-6
- aplnra (apelin receptor a): (right side mislocalised) AB + MO1-aplnra ZDB-PUB-190622-4; (absent) AB + MO1-aplnra ZDB-PUB-190622-4
- cdon (cell adhesion associated, oncogene regulated): (spatial pattern) AB + MO1-cdon ZDB-PUB-240906-14
- lft1 (lefty1): (right side mislocalised) lft1<a145/a145> (AB/TL) ZDB-PUB-181118-19
- popdc1 (popeye domain cAMP effector 1): (increased size) WT + MO2-popdc1 ZDB-PUB-121010-19; (increased size) WT + MO1-popdc1 ZDB-PUB-121010-19
- rps19 (ribosomal protein S19): (position) WT + MO2-rps19 ZDB-PUB-080610-9
- mespaa (mesoderm posterior aa): (right side mislocalised) mespaa<hsc11/hsc11> ZDB-PUB-160825-9; (absent) mespaa<hsc11/hsc11> ZDB-PUB-160825-9
- aplnrb (apelin receptor b): (decreased distribution) aplnrb<hu4145/hu4145> ZDB-PUB-160415-6; (decreased amount) aplnrb<hu4145/hu4145> ZDB-PUB-160415-6; (hypoplastic) aplnrb<hu4145/hu4145> ZDB-PUB-160415-6; 2 more
- mespbb (mesoderm posterior bb): (absent) WT + MO3-mespbb ZDB-PUB-160825-9
- cirop (ciliated left-right organizer metallopeptidase): (right side spatial pattern) cirop<imb10/imb10> (AB) ZDB-PUB-211216-8; (left side decreased amount) cirop<imb10/imb10> (AB) ZDB-PUB-211216-8
- eif3ba (eukaryotic translation initiation factor 3, subunit Ba): (decreased width) eif3ba<la024215Tg/la024215Tg> ZDB-PUB-130710-52; (lacks parts or has fewer parts of type cardiac muscle cell) eif3ba<la024215Tg/la024215Tg> ZDB-PUB-130710-52; (decreased size) eif3ba<la024215Tg/la024215Tg> ZDB-PUB-130710-52
- wnt5b (wingless-type MMTV integration site family, member 5b): (decreased distribution) wnt5b<ta98/ta98>; ia5Tg; twu277Tg ZDB-PUB-190814-2; (decreased amount) wnt5b<ta98/ta98>; ia5Tg; twu277Tg ZDB-PUB-190814-2
- tal1 (T-cell acute lymphocytic leukemia 1): (presumptive endocardium aplastic) tal1<t21384/t21384> (TU) ZDB-PUB-070828-1
- spaw (southpaw): (absent) spaw<a205/a205> (AB/TL) ZDB-PUB-181118-19
- galnt11 (UDP-N-acetyl-alpha-D-galactosamine:polypeptide N-acetylgalactosaminyltransferase 11 (GalNAc-T11)): (mislocalised) AB + MO2-galnt11 ZDB-PUB-180531-6
- smo (smoothened, frizzled class receptor): (cardiac muscle myoblast decreased amount) smo<b577/b577> ZDB-PUB-081022-5; (mesodermal cell decreased amount) smo<b577/b577> ZDB-PUB-081022-5
- grk5 (G protein-coupled receptor kinase 5): (decreased size) WT + MO1-grk5 ZDB-PUB-140812-18
- numb (NUMB endocytic adaptor protein): (mislocalised) AB + MO5-numb ZDB-PUB-180531-6
- atf3 (activating transcription factor 3): (increased amount) atf3<zf3482/zf3482> ZDB-PUB-200606-7; (increased distribution) atf3<zf3482/zf3482> ZDB-PUB-200606-7
- csrp1a (cysteine and glycine rich protein 1a): (morphology) WT + MO1-csrp1a + MO2-csrp1a ZDB-PUB-070629-32
- scn5lab (sodium channel, voltage gated, type V-like, alpha b): (decreased size) WT + MO1-scn5lab ZDB-PUB-100330-29; (has fewer parts of type cardiac muscle cell) WT + MO1-scn5lab ZDB-PUB-100330-29
- grk3 (G protein-coupled receptor kinase 3): (decreased size) WT + MO1-grk3 ZDB-PUB-140812-18
- mespba (mesoderm posterior ba): (absent) WT + MO1-mespba ZDB-PUB-160825-9
- akap12b (A-kinase anchoring protein 12b): (morphology) WIK/AB + MO2-akap12b ZDB-PUB-070629-13
- tbx1 (T-box transcription factor 1): (cell population proliferation decreased process quality) tbx1<tu285/tu285>; fb7Tg ZDB-PUB-130131-11
- ogg1 (8-oxoguanine DNA glycosylase): (cell population proliferation decreased occurrence) fb7Tg + MO1-ogg1 ZDB-PUB-130816-4
- scn12aa (sodium channel, voltage gated, type XII, alpha a): (decreased size) WT + MO1-scn12aa ZDB-PUB-100330-29; (has fewer parts of type cardiac muscle cell) WT + MO1-scn12aa ZDB-PUB-100330-29
- nrp2b (neuropilin 2b): (decreased width) nrp2b<pku418Et> ZDB-PUB-130710-52; (decreased size) nrp2b<pku418Et> ZDB-PUB-130710-52; (lacks parts or has fewer parts of type cardiac muscle cell) nrp2b<pku418Et> ZDB-PUB-130710-52
- apela (apelin receptor early endogenous ligand): (right side mislocalised) AB + MO1-apela ZDB-PUB-190622-4; (absent) AB + MO1-apela ZDB-PUB-190622-4

Further genes annotated to more specific terms (9):
- ccn2a (cellular communication network factor 2a)
- ctr9 (CTR9 component of Paf1/RNA polymerase II complex)
- itga5 (integrin subunit alpha 5)
- map3k22 (mitogen-activated protein kinase kinase kinase 22)
- paf1 (PAF1 homolog, Paf1/RNA polymerase II complex component)
- rtf1 (RTF1 homolog, Paf1/RNA polymerase II complex component)
- s1pr2 (sphingosine-1-phosphate receptor 2)
- tmem88a (transmembrane protein 88 a)
- yap1 (Yes1 associated transcriptional regulator)
